Organism: Pseudomonas aeruginosa PAO1
Source: Gene Ontology annotations
Aspect: biological process
Evidence codes: IBA biological aspect of ancestor; IEA electronic annotation

Genes annotated directly (1):
- mscL (large-conductance mechanosensitive channel): involved in, IEA; IBA

Genes annotated directly: involved in, IEA (11):
cmpX PA1058 PA1408 PA2204 PA3468 PA4394 PA4925 PA5022 PA5076 PA5121 PA5251

Further genes annotated to more specific terms (109):
- PA1057 (monovalent cation/H+ antiporter subunit E)
- PA1697 (type III secretion system ATPase)
- cyoD (cytochrome o ubiquinol oxidase subunit IV)
- nuoN (NADH-quinone oxidoreductase subunit N)
- atpD (ATP synthase subunit beta)
- norB (nitric oxide reductase subunit B)
- kdpB (potassium-transporting ATPase subunit B)
- PA5518 (potassium efflux transporter)
- atpB (ATP synthase subunit A)
- PA3538 (ABC transporter ATP-binding protein)
- coxA (cytochrome C oxidase subunit I)
- PA4431 (iron-sulfur protein)
- PA3920 (metal transporting P-type ATPase)
- nuoJ (NADH-quinone oxidoreductase subunit J)
- znuC (zinc transporter ZnuC)
- PA2435 (cation-transporting P-type ATPase)
- PA3963 (transporter)
- znuB (zinc ABC transporter permease)
- PA5498 (adhesin)
- pntB (pyridine nucleotide transhydrogenase subunit beta)
- PA0846 (sulfate transporter CysZ)
- ccoQ2 (cytochrome C oxidase cbb3-type subunit CcoQ)
- PA3660 (sodium/hydrogen antiporter)
- cyoA (cytochrome o ubiquinol oxidase subunit II)
- ccoO2 (cbb3-type cytochrome C oxidase subunit II)
- PA2910 (manganese efflux pump MntP)
- PA0809 (divalent metal cation transporter MntH)
- ccoN1 (cbb3-type cytochrome C oxidase subunit I)
- pcaT (dicarboxylic acid transporter PcaT)
- kdpC (potassium-transporting ATPase subunit C)
- kefB (glutathione-regulated potassium-efflux system protein KefB)
- ccoN2 (cbb3-type cytochrome C oxidase subunit I)
- nhaP (Na+/H+ antiporter NhaP)
- gltP (glutamate/aspartate:proton symporter)
- PA5248 (hypothetical protein)
- nosZ (nitrous-oxide reductase)
- kdpF (potassium-transporting ATPase subunit F)
- corA (magnesium/cobalt transporter)
- PA1055 (monovalent cation/H+ antiporter subunit C)
- nuoG (NADH-quinone oxidoreductase subunit G)
- cyoB (cytochrome o ubiquinol oxidase subunit I)
- PA1496 (potassium channel)
- PA3739 (sodium/hydrogen antiporter)
- PA5530 (MFS dicarboxylate transporter)
- atpE (ATP synthase subunit C)
- mgtA (Mg(2+) transport ATPase)
- PA3573 (major facilitator superfamily transporter)
- ccoP2 (cytochrome C oxidase cbb3-type subunit CcoP)
- PA2533 (sodium:alanine symporter)
- cc4 (cytochrome C4)
- kup (potassium transport system protein kup)
- nuoM (NADH-quinone oxidoreductase subunit M)
- PA5473 (hypothetical protein)
- PA1549 (cation-transporting P-type ATPase)
- PA0521 (cytochrome C oxidase subunit)
- PA4358 (ferrous iron transporter B)
- PA1856 (cbb3-type cytochrome C oxidase subunit I)
- PA2135 (transporter)
- PA4136 (major facilitator superfamily transporter)
- PA1429 (cation-transporting P-type ATPase)
- PA4822 (hypothetical protein)
- PA3839 (sodium:sulfate symporter)
- PA5021 (sodium/hydrogen antiporter)
- lldP (L-lactate permease)
- nhaB (Na(+)/H(+) antiporter NhaB)
- nuoA2
- ndh (NADH dehydrogenase)
- PA2604 (hypothetical protein)
- PA3641 (amino acid permease)
- PA1883 (NADH-quinone oxidoreductase subunit A)
- PA1056 (monovalent cation/H+ antiporter subunit D)
- trkH (potassium uptake protein TrkH)
- cyoC (cytochrome o ubiquinol oxidase subunit III)
- ccoO1 (cbb3-type cytochrome C oxidase subunit II)
- PA1297 (metal transporter)
- PA1054 (monovalent cation/H+ antiporter subunit A)
- PA4430 (cytochrome b)
- czcA (resistance-nodulation-cell division (RND) divalent metal cation efflux transporter CzcA)
- pvcD (paerucumarin biosynthesis protein PvcD)
- coxB (cytochrome C oxidase subunit II)
- PA0397 (cation efflux system protein)
- PA1059 (monovalent cation/H+ antiporter subunit G)
- PA2252 (AGCS sodium/alanine/glycine symporter)
- ccoP1 (cytochrome C oxidase cbb3-type subunit CcoP)
- PA3233 (hypothetical protein)
- PA3851 (hypothetical protein)
- PA1190 (hypothetical protein)
- czcB (resistance-nodulation-cell division (RND) divalent metal cation efflux membrane fusion protein CzcB)
- PA4133 (cbb3-type cytochrome C oxidase subunit I)
- atpA (ATP synthase subunit alpha)
- ccoQ1 (cytochrome C oxidase cbb3-type subunit CcoQ)
- PA2482 (cytochrome C)
- pntAB (NAD(P) transhydrogenase subunit alpha)
- nuoB (NADH-quinone oxidoreductase subunit B)
- ccmA (cytochrome c biogenesis ATP-binding export protein CcmA)
- nuoD (NADH:-quinone oxidoreductase subunit C/D)
- PA3690 (metal-transporting P-type ATPase)
- PA1873 (hypothetical protein)
- trkA (potassium transporter inner membrane associated protein)
- atpF (ATP synthase subunit B)
- pntAA (NAD(P) transhydrogenase subunit alpha)
- kdpA (potassium-transporting ATPase subunit A)
- nuoL (NADH-quinone oxidoreductase subunit L)
- PA4383 (camphor resistance protein CrcB)
- mgtE (Mg transporter MgtE)
- nuoF (NADH dehydrogenase I subunit F)
- PA5529 (sodium/proton antiporter)
- coIII (cytochrome C oxidase subunit III)
- fruA (PTS system fructose-specific transporter subunit IIBC)

GO term: monoatomic ion transmembrane transport
A process in which a monoatomic ion is transported across a membrane. Monatomic ions (also called simple ions) are ions consisting of exactly one atom.
Identifier: GO:0034220
Synonyms: ion membrane transport; transmembrane ion transport
Parent terms: is a monoatomic ion transport; is a transmembrane transport
Child terms with annotated genes: monoatomic cation transmembrane transport (109); monoatomic anion transmembrane transport (1)
